# TG(22:0/20:4(8Z,11Z,14Z,17Z)/20:4(8Z,11Z,14Z,17Z))

Organism: Homo sapiens
Source: Harmonizome dataset HMDB Metabolites of Enzymes
Set type: metabolite
Association: protein-metabolite associations by manual literature curation
Measurement: association by literature curation

Genes (34):
SLC27A1, LPL, APOA5, PNPLA4, APOC3, MOGAT2, CPT2, CEL, APOE, APOB, APOA1, MTTP, CES1, PNLIP, LIPC, PNLIPRP1, LIPF, P4HB, MOGAT1, MOGAT3, PNPLA3, CPT1A, LIPA, PLB1, DGAT1,
LIPG, PNLIPRP2, CPT1B, DGAT2, MGLL, CD36, CETP, APOA4, LIPE

Link: http://www.hmdb.ca/metabolites/HMDB46901
